Organism: Homo sapiens
Source: DisGeNET, curated associations
Class: Disease or Syndrome

Associated genes (4):
- MEGF10 (multiple EGF like domains 10): score 0.45; CTD; 1 papers
- TSEN34 (tRNA splicing endonuclease subunit 34): score 0.30; CTD; 1 papers
- TSEN2 (tRNA splicing endonuclease subunit 2): score 0.30; CTD; 1 papers
- TSEN54 (tRNA splicing endonuclease subunit 54): score 0.30; CTD; 1 papers

Disease: Deglutition Disorders
UMLS: C0011168
